Organism: Caenorhabditis elegans
Source: WormEnrichr library Coexpression Predicted GO Molecular Function 2018
Set type: genes predicted for the term from their co-expression with genes already linked to it

Genes (200):
aat-5, abts-3, acr-12, acr-19, acr-2, acr-23, aex-3, aex-6, amt-3, arrd-17, avr-14, avr-15, C01C4.3, cal-2, cal-4, camt-1, cat-1, cca-1, ccb-1, cdk-14, cdkl-1, cest-19, cha-1, che-7, cho-1,
cka-2, ckk-1, ckr-2, clip-1, cmk-1, cpna-4, cpna-5, daf-37, daf-38, dat-1, deg-3, des-2, dgk-1, dlk-1, dop-1, dop-2, dop-3, dop-5, eat-4, egl-19, egl-2, egl-21, egl-23, egl-36, egl-47,
exp-2, F10E7.9, F21D12.3, F43C9.2, flp-1, flp-11, flp-18, flp-21, flp-22, flp-7, flp-9, gar-1, gar-2, gar-3, gbb-1, gbb-2, glc-3, glc-4, glr-1, glr-5, gnrr-4, gpa-14, gpa-2, gpa-3, gpa-7,
gpcp-1, gsa-1, H10E21.5, hif-1, ida-1, inx-1, ipp-5, irk-1, jnk-1, jun-1, kcc-2, kcnl-1, kcnl-2, kcnl-3, kcnl-4, kin-2, kin-29, klp-4, klu-1, klu-2, kvs-1, kvs-2, kvs-3, kvs-5, lev-1,
lgc-30, lgc-38, lgc-39, lgc-4, lgc-41, lgc-46, lgc-50, lgc-55, lgc-56, lgc-57, lgc-58, lron-14, marc-5, mec-1, mec-17, mec-2, mec-3, mec-4, mec-7, mef-2, mgl-3, mps-1, nac-3, ncx-4, npr-1,
npr-16, npr-18, npr-27, npr-28, npr-3, pag-3, pcdr-1, pde-1, pde-4, pdfr-1, pef-1, pitp-1, plc-1, ptl-1, rab-3, rab-37, rgs-2, sad-1, saeg-1, sbt-1, scd-2, seb-3, sem-4, ser-2, ser-7,
shk-1, shl-1, shw-1, slo-2, snt-1, snt-3, snt-4, snt-5, snt-7, syd-1, tag-180, tax-6, tbc-16, tbc-18, tbc-8, tig-2, tmc-1, tom-1, tpa-1, trk-1, trp-1, trp-2, twk-17, twk-29, twk-43,
twk-48, twk-7, twnk-1, tyra-2, tyra-3, ubc-17, unc-10, unc-103, unc-104, unc-13, unc-14, unc-18, unc-2, unc-25, unc-36, unc-43, unc-47, unc-49, unc-58, unc-7, unc-77, unc-8, unc-80, unc-9, Y42A5A.1

Gene list: potassium ion leak channel activity (GO:0022841)
